Organism: Homo sapiens
Source: miEAA, miRTarBase mature

microRNAs (49):
hsa-miR-1180-3p hsa-miR-5584-3p hsa-miR-4672 hsa-miR-424-5p hsa-miR-518c-5p hsa-miR-8485 hsa-miR-603 hsa-miR-3183 hsa-miR-103a-3p hsa-miR-16-5p hsa-miR-498-5p hsa-miR-3941 hsa-miR-6769b-3p hsa-miR-193a-3p hsa-miR-5693 hsa-miR-3191-5p hsa-miR-1304-3p hsa-miR-15a-5p hsa-miR-24-3p hsa-miR-466 hsa-miR-6764-3p hsa-miR-362-3p hsa-miR-22-5p hsa-miR-5694 hsa-miR-329-3p
hsa-miR-330-5p hsa-miR-148a-5p hsa-miR-4284 hsa-miR-6824-3p hsa-miR-4723-3p hsa-miR-6875-3p hsa-miR-326 hsa-miR-6838-5p hsa-miR-1307-3p hsa-miR-6741-3p hsa-miR-4485-5p hsa-miR-29b-1-5p hsa-miR-195-5p hsa-miR-383-5p hsa-miR-4772-3p hsa-miR-4783-3p hsa-miR-4638-5p hsa-miR-15b-5p hsa-miR-6890-3p hsa-miR-107 hsa-miR-193b-3p hsa-miR-1184 hsa-miR-6817-3p hsa-miR-497-5p

microRNA set: SYNRG
